Gene set: cellular response to amino acid stimulus (GO:0071230)
Species: Caenorhabditis elegans
Database: WormEnrichr library GO Biological Process AutoRIF Predicted zscore
Set type: genes predicted for the term from their co-expression with genes already linked to it

Genes (200):
aat-5, abts-3, aex-3, aexr-3, amt-3, arcp-1, atln-2, avr-14, bug-1, C03H5.6, C26D10.6, cab-1, cah-6, cal-4, camt-1, cca-1, ccb-1, cdka-1, ceh-18, cest-19, cfi-1, cha-1, ckr-2, clh-2, clip-1,
cpna-5, daf-5, dgk-1, dgk-3, dgk-5, DH11.5, dlk-1, dmsr-1, dmsr-8, dop-1, dop-2, dop-5, dyc-1, dyn-1, eat-4, egl-10, egl-19, egl-2, egl-21, egl-8, exp-2, F10E7.9, F19C6.3, F21D12.3, F28E10.1,
F32B5.7, F54E4.3, F54G2.1, feh-1, fmil-1, frm-3, frm-8, frpr-9, gar-1, gar-2, gbb-1, gfrl-1, glb-24, glb-25, glc-3, gpa-3, gpa-7, gpcp-1, grk-2, H01G02.3, H10E21.5, hda-4, hif-1, ida-1, ilcr-1,
inx-1, jip-1, jnk-1, jph-1, K05F1.6, K09E9.4, kcc-2, kcnl-1, kin-1, kin-2, kin-29, klp-4, klu-1, kvs-3, lec-3, lev-10, lgc-39, lgc-50, lgc-56, lge-1, lim-9, lin-14, madd-4, marc-5, mec-1,
mfsd-6, mgl-2, mgl-3, mpz-1, nca-2, ncs-2, ncx-2, ncx-4, nep-11, nep-2, nep-21, nep-26, nhr-1, nhr-157, nlg-1, nlp-13, nlp-14, nlp-8, npr-2, npr-3, nrsn-1, nrx-1, nssp-60, nssp-70, olrn-1,
pde-1, pde-3, pde-4, pdfr-1, pef-1, pghm-1, pitp-1, plc-1, pll-1, prhg-1, ptl-1, qui-1, rab-3, rbf-1, rgs-6, rhgf-1, rimb-1, rpy-1, sad-1, saeg-1, seb-3, shl-1, sipa-1, slo-1, slo-2,
sng-1, snt-1, snt-4, sul-2, syd-1, T12A7.2, T13H5.1, T28D6.4, T28D6.5, tag-180, tax-6, tbc-16, tbc-8, tmc-1, tom-1, tpa-1, trk-1, trp-2, twk-17, twk-2, tyra-3, ubc-17, unc-1, unc-10, unc-103,
unc-104, unc-13, unc-14, unc-17, unc-18, unc-2, unc-31, unc-36, unc-41, unc-43, unc-49, unc-58, unc-64, unc-7, unc-77, unc-79, unc-80, unc-9, VM106R.1, W05H12.1, xbx-5, Y47A7.2, Y54G2A.26, ZC581.9, ZK265.7
